Organism: Homo sapiens
Source: ChEA3 tissue library, retina
Content: genes co-expressed with the factor in samples of this tissue

Co-expressed genes (300):
HIP1, USP24, MYO1B, CBL, FAM111A, SPEN, CELF1, EP400, ZNF740, VHL, NAA40, SRGAP2, CHD8, SETD5, TRRAP, ICE1, KDM2A, HP1BP3, FBXW2, ZC3H11A, MYSM1, LUC7L2, ZNF827, E2F8, WDR27,
ANKRD50, RCC2, WNK1, TRA2B, CTNND1, WTAP, TENT4A, YTHDC2, FOXJ3, ZFP69B, TSPAN18, CASP2, OGT, TUT7, AGO1, DCLRE1B, SREK1, UBR4, CPLANE1, NIPBL, ANKHD1, ATXN7L1, TRIO, ZFC3H1, ELOA,
AC124914.3, JADE3, PTPN12, MTA3, SSH2, FANCC, FERP1, APAF1, GPSM2, STAG3L5P, PHACTR4, ZNF623, FNBP4, TAF2, PHF21A, MARCHF6, PTPRF, DYNC1LI2, AC240274.1, NUP43, FIGNL1, CASK, RGS17, ODF2, CKAP5,
GSK3B, TTF2, WDR70, KHNYN, MAP4K4, SGPL1, DOCK4, EZH2, MRE11, SFPQ, MTF1, MIR1915HG, ZNHIT6, SPDYE2, KIF24, HDAC1, TBC1D5, CAPRIN2, NFATC2IP, ZBTB40, MED23, DNAJB6, ZNF852, PUM1, C18orf54,
TMEM131L, UBR5, SLC37A3, MBOAT1, EML4, UBTD2, STRIP1, AC109631.1, SPDYE6, AGAP6, THRAP3, KIF15, NRAS, AGFG1, PHF6, RP11-488L18.4, S100PBP, RP11-495P10.10, TSSK4, NR2C2, TSC1, SMARCC2, STRN, RNF214, UBXN2B,
RGL4, NOL9, RBBP4, GPBP1L1, ZNF235, KDM5A, LDLRAD3, CDK5RAP2, LMNB1, IPO9, ANKHD1-EIF4EBP3, PRDM10, STAG3, RNF169, RBM33, MKLN1, NRG1, NFRKB, PFKFB3, EXOG, RP11-474D14.2, TRIM45, BAZ2A, STARD4, PRRC2C,
FIGN, TRIM33, PTBP3, NUP160, CTC-493P15.2, SRSF4, SH3PXD2B, STIL, TTLL3, SMG1, OTULIN, PHF20L1, GPR161, CTA-246H3.11, CCNL2, PDZK1P1, BMS1P2, DROSHA, GTF3C4, GAS2L3, CTA-313A17.2, INTS3, ZMYM4, SMAD1, ZMYM1,
YEATS2, EIF4G3, EED, AMMECR1L, ZNF281, EHBP1, POLE, EMSY, CASP9, PAK2, TRANK1, NUDT13, SP3, ADGB, NASP, NONOP2, DCAF16, UBXN7, NEK3, RPL7P57, LL0XNC01-116E7.1, RP11-834C11.7, VSIG10, RP11-161H23.10, AGAP9,
PARD3, B4GALNT1, TMPO, ATP5PDP4, FBXO5, FBXO42, MON2, AC009120.3, TOPBP1, SOCS2, HNRNPA1P49, NKTR, STAG3L1, BLACE, CDC42SE2, SOS1, TNPO3, AC104058.1, GJC1, MAT2A, POLD3, CCDC93, MED1, HNRNPH1, BRCC3P1,
KDM4A, TMEM65, TFDP2, HTR1DP1, LRP6, CCNL1, CCDC17, ASXL1, ARHGEF19, RP11-403I13.10, RP11-8L18.3, SRSF10, CDC42SE1, PARP8, PRKD1, PKN2, TUT4, ESPL1, MAP3K7, AGPAT4, CCDC14, MACF1, CNOT1, RP1-308E4.1, ZFP69,
RBM17P2, FBXO11, METAP1D, ATAD2, RP11-1070A24.1, IL18BP, ZKSCAN1, SRSF11, EXOSC10, ABTB2, NDUFA3P1, FNBP1L, TMEM218, NSD3, DCAF1, DMTF1, PHC1P1, GS1-124K5.10, TFAP2C, SPDYE1, CDC7, CAPRIN1, USP48, CEPT1, SETX,
RP11-479F13.1, UBA6, E2F2, RP4-800G7.3, FAM13B, NUTM2D, TCF19, ZBTB35, BSDC1, TRIP12, SUDS3, AGAP4, FAT4, PRPF38B, AC003080.4, NCBP1, USP43, RP11-157L3.9, ZBED6, SPIN4, RP11-182I10.1, RP1-224A6.8, RESF1, TMEM181, CNOT2

Transcription factor: SP1 (Sp1 transcription factor)
